Regulatory T(Treg) cell, Lung
Homo sapiens, CellMarker 2.0

Cell Ontology: CL:0000815
Papers: scRNA-seq assessment of the human lung, spleen, and esophagus tissue stability after cold preservation. Genome biology 2020 (PMID 31892341) | T-Cell Hyperactivation and Paralysis in Severe COVID-19 Infection Revealed by Single-Cell Analysis. Frontiers in immunology 2020 (PMID 33178221) | Multimodal single-cell omics analysis identifies epithelium–immune cell interactions and immune vulnerability associated with sex differences in COVID-19. Signal transduction and targeted therapy 2021 (PMID 34330889)
Tissue: Lung
Condition: normal

Marker genes (5):
- TNFRSF18 (TNF receptor superfamily member 18): experiment (PMID 33178221)
- CD3G (CD3 gamma subunit of T-cell receptor complex): experiment (PMID 34330889)
- FOXP3 (forkhead box P3): experiment (PMID 31892341)
- IL2RA (interleukin 2 receptor subunit alpha): reported as CD25; experiment (PMID 31892341, 33178221)
- KLRB1 (killer cell lectin like receptor B1): experiment (PMID 34330889)
